Abnormal circulating adrenocorticotropin concentration
Homo sapiens, Human Phenotype Ontology gene annotations

An abnormal concentration of corticotropin in the blood.

Identifier: HP:0011043
Synonyms: Abnormality of circulating corticotropin level
Parent terms: is a Abnormal circulating hormone concentration
Child terms with annotated genes: Decreased circulating ACTH concentration (30); Increased circulating ACTH level (19)

Genes with this phenotype in their diseases (5):
- MC2R (melanocortin 2 receptor): Familial glucocorticoid deficiency (ORPHA:361, very frequent)
- TXNRD2 (thioredoxin reductase 2): Familial glucocorticoid deficiency (ORPHA:361, very frequent)
- NNT (nicotinamide nucleotide transhydrogenase): Familial glucocorticoid deficiency (ORPHA:361, very frequent)
- MRAP (melanocortin 2 receptor accessory protein): Familial glucocorticoid deficiency (ORPHA:361, very frequent)
- STAR (steroidogenic acute regulatory protein): Familial glucocorticoid deficiency (ORPHA:361, very frequent)

Genes in whose patients this phenotype was looked for and not seen (2):
- NDC1 (NDC1 transmembrane nucleoporin): neurodevelopmental disorder with achalasia, polyneuropathy, and alacrima (OMIM:621328, 0/2)
- PROP1 : pituitary hormone deficiency, combined, 2 (OMIM:262600, 0/4)

Further genes annotated to more specific terms (43):
MEN1, POR, ARMC5, AKT1, LHX3, OTX2, SMARCB1, TRAPPC11, PIK3CA, SMARCE1, BAP1, SUFU, SMO, KDM1A, SOX3, PDE11A, NR0B1, POU1F1, TERT, BRAF, PRKAR1A, GLI2, LHX4, CYP11A1, TP53,
PROP1, ROBO1, AIP, CYP11B1, FOXA2, GNAS, USP48, NFKB2, TRAF7, CDH23, AAAS, HESX1, NR3C1, NF2, USP8, PDGFB, ATRX, GMPPA
